Organism: Drosophila melanogaster
Source: FlyEnrichr library GO Biological Process GeneRIF Predicted zscore
Set type: genes predicted for the term from their co-expression with genes already linked to it

Genes (41):
Arf1, E2f1, Vang, aop, Ssu72, Notum, koi, cpa, ex, Lam, Ets97D, Spc105R, Src42A, Jra, Pabp2, Iswi, tsh, SAK, sqh, zfh1, Mo25, ena, CycY, drk, Rab11,
hyx, inc, Ge-1, spi, Pp1-87B, Tis11, Manf, Cdc42, Akt, gbb, Akap200, Eb1, Strica, scra, sqd, cpb

Gene set: peptide catabolic process (GO:0043171)
